GO term: endoplasmic reticulum to Golgi vesicle-mediated transport
Species: Saccharomyces cerevisiae S288C
Database: Gene Ontology annotations
Description: The directed movement of substances from the endoplasmic reticulum (ER) to the Golgi, mediated by COP II vesicles. Small COP II coated vesicles form from the ER and then fuse directly with the cis-Golgi. Larger structures are transported along microtubules to the cis-Golgi.
Identifier: GO:0006888
Synonyms: anterograde (ER to Golgi) transport; anterograde transport, endoplasmic reticulum to Golgi; anterograde transport, ER to Golgi; anterograde vesicle-mediated transport, endoplasmic reticulum to Golgi; anterograde vesicle-mediated transport, ER to Golgi; endoplasmic reticulum to Golgi transport
Parent terms: is a intracellular transport; is a Golgi vesicle transport
Child terms with annotated genes: COPII-coated vesicle budding (15)
Aspect: biological process
Evidence codes: IBA biological aspect of ancestor; IDA direct assay; IEA electronic annotation; IGI genetic interaction; IMP mutant phenotype; IPI physical interaction; NAS non-traceable author statement

Genes annotated directly (76):
- AGE1 (GTPase-activating protein AGE1): involved in, IGI with ARF1 PMID:9677411
- AGE2 (GTPase-activating protein AGE2): involved in, IGI with ARF1 PMID:9677411; IBA
- ARF1 (Arf family GTPase ARF1): involved in, IDA PMID:9736713; IDA PMID:9813082
- ATG8 (ubiquitin-like protein ATG8): involved in, IGI with BET1 PMID:10837468; IMP PMID:10837468; IPI with BET1 PMID:10837468
- BET1 (Bet1p): involved in, NAS PMID:11001058; IMP PMID:3312234; IBA
- BET3 (TRAPP complex core subunit BET3): involved in, IDA PMID:11239471; IMP PMID:11239471; IGI with SEC17 PMID:8590804; IGI with SEC18 PMID:8590804; 7 more
- BET4 (Rab geranylgeranyltransferase BET4): involved in, IMP PMID:8232541; IBA
- BET5 (TRAPP subunit BET5): involved in, IDA PMID:11239471; IMP PMID:11239471; IGI with BET1 PMID:9611195; IGI with BET3 PMID:9611195; 7 more
- BOS1 (Bos1p): involved in, NAS PMID:11001058; IMP PMID:8500167; IBA
- BST1 (Bst1p): involved in, IMP PMID:8862519
- BUG1 (Bug1p): involved in, IPI with USO1 PMID:16269340; IPI with GRH1 PMID:16269340; IGI with YPT1 PMID:17261844; IGI with USO1 PMID:17261844; 2 more
- CHS7 (Chs7p): involved in, IDA PMID:10366589
- COG2 (Golgi transport complex subunit COG2): involved in, IGI with COG3 PMID:10512869
- COG3 (Golgi transport complex subunit COG3): involved in, IGI with COG2 PMID:10512869; IBA
- COP1 (coatomer subunit alpha): involved in, IMP PMID:9427388; IEA
- EMP24 (Emp24p): involved in, NAS PMID:18283113; IMP PMID:8862519; IBA; IEA
- EMP46 (Emp46p): involved in, IGI with EMP47 PMID:12134087; IEA; IBA
- EMP47 (Emp47p): involved in, IGI with EMP46 PMID:12857885; IEA; IBA
- ERP1 (Erp1p): involved in, IMP (has input GAS1) PMID:10359606; IPI with ComplexPortal:CPX-1698 PMID:11157978; NAS PMID:18283113; IBA; 1 more
- ERP2 (Erp2p): involved in, IMP (has input GAS1) PMID:10359606; NAS PMID:18283113; IBA; IEA
- ERP3 (Erp3p): involved in, IBA; IEA
- ERP4 (Erp4p): involved in, IGI with ERP2 PMID:10359606; IBA; IEA
- ERP5 (Erp5p): involved in, IBA; IEA
- ERP6 (Erp6p): involved in, IGI with ERP1 PMID:10359606; IBA; IEA
- ERV14 (cornichon family protein): involved in, IMP PMID:9732282; IBA
- ERV15 (Erv15p): involved in, IGI with ERV14 PMID:17298976; IBA
- ERV25 (Erv25p): involved in, IPI with IRE1 PMID:18283113; NAS PMID:18283113; IBA; IEA
- ERV29 (protein ERV29): involved in, IMP PMID:11157978
- ERV41 (Erv41p): involved in, IGI with ERV46 PMID:11157978
- ERV46 (retrograde cargo receptor ERV46): involved in, IGI with ERV41 PMID:11157978
- EXP1 (Exp1p): involved in, IDA PMID:28727280
- GCS1 (GTPase-activating protein GCS1): involved in, IMP PMID:9927415
- GEA1 (Arf family guanine nucleotide exchange factor GEA1): involved in, IMP PMID:11493664; IMP PMID:8945477; IEA
- GEA2 (Arf family guanine nucleotide exchange factor GEA2): involved in, IMP PMID:11493664; IEA
- GLO3 (ADP-ribosylation factor GTPase-activating protein): involved in, IMP PMID:9927415
- GOS1 (Gos1p): involved in, IDA PMID:11959998; IEA
- GOT1 (Got1p): involved in, IMP PMID:10406798; IMP PMID:19383723; IEA
- GRH1 (Grh1p): involved in, IGI with YPT1 PMID:17261844; IGI with USO1 PMID:17261844; IGI with SLY1 PMID:17261844; IMP PMID:17261844
- GYL1 (Gyl1p): involved in, IGI with GYP5 PMID:15802519
- GYP5 (GTPase-activating protein GYP5): involved in, IMP PMID:15802519
- KTR6 (putative mannosyltransferase): acts upstream of or within, IMP (has input MNN4) PMID:30842360
- MRS6 (GTPase-activating protein MRS6): involved in, IMP PMID:8132658
- MST27 (DUP240 family protein MST27): involved in, IGI with SEC21 PMID:12925749
- PHO86 (Pho86p): involved in, IMP PMID:10655492
- RER2 (ditrans,polycis-polyprenyl diphosphate synthase): involved in, IMP PMID:12911815
- RET2 (coatomer subunit delta): involved in, IMP PMID:8617224; IBA
- RUD3 (Rud3p): involved in, IGI with COG3 PMID:10512869; IGI with USO1 PMID:10562277; IBA
- SEC18 (AAA family ATPase SEC18): involved in, IDA PMID:9382859
- SEC21 (coatomer subunit gamma): involved in, IMP PMID:1461285
- SEC22 (SNAP receptor SEC22): involved in, NAS PMID:11001058; IMP PMID:12221135; IEA; IBA
- SEC26 (coatomer subunit beta): involved in, IMP PMID:7929113; IBA
- SEC27 (coatomer subunit beta'): involved in, IMP PMID:7929113
- SEC28 (coatomer subunit epsilon): involved in, IMP PMID:10532354
- SEC7 (Arf family guanine nucleotide exchange factor SEC7): involved in, IMP PMID:9473503
- SED5 (t-SNARE syntaxin): involved in, NAS PMID:11001058; IDA PMID:11959998; IDA PMID:1400588; IMP PMID:9545229; 1 more
- SFT1 (Sft1p): involved in, IDA PMID:11959998
- SLY1 (syntaxin-binding protein): involved in, IMP PMID:9545229; IBA
- SLY41 (Sly41p): involved in, IGI with YPT1 PMID:1903839
- SMY2 (Smy2p): involved in, IGI with COG3 PMID:17973654; IGI with BET1 PMID:17973654; IGI with SEC24 PMID:17973654; IGI with COG2 PMID:17973654; 3 more
- SOP4 (Sop4p): involved in, IMP PMID:12230471
- SVP26 (Svp26p): acts upstream of or within, IMP (has input MNN4) PMID:30842360 | involved in, IDA PMID:16957051; IMP PMID:16957051; IEA; IBA
- TED1 (Ted1p): involved in, IGI with ERV25 PMID:17989219; IMP PMID:17989219
- TRS20 (TRAPP subunit TRS20): involved in, IDA PMID:11239471; IMP PMID:11239471; IGI with BET3 PMID:9564032; IEA
- TRS23 (TRAPP subunit TRS23): involved in, IDA PMID:11239471; IMP PMID:11239471; IGI with BET3 PMID:9564032; IBA
- TRS31 (TRAPP subunit TRS31): involved in, IGI with BET3 PMID:10727015; IDA PMID:11239471; IMP PMID:11239471; IBA
- TRS33 (Trs33p): involved in, IDA PMID:11239471; IGI with BET3 PMID:9564032; IGI with BET5 PMID:9564032; IBA
- TRS85 (Trs85p): involved in, IGI with BET3 PMID:10727015; IMP PMID:11239471
- TRX1 (thioredoxin TRX1): involved in, IDA PMID:9813082; IEA
- TRX2 (thioredoxin TRX2): involved in, IDA PMID:9813082; IEA
- USO1 (Uso1p): involved in, IMP PMID:8603910; IBA
- YIF1 (protein transporter YIF1): involved in, IMP PMID:10970842; IEA; IBA
- YIP1 (transporter YIP1): involved in, IMP PMID:15659647; IEA; IBA
- YIP3 (Yip3p): involved in, IDA PMID:11157978
- YKT6 (palmitoyltransferase YKT6): involved in, IDA PMID:11959998; IMP PMID:9211930
- YOS1 (Yos1p): involved in, IMP PMID:15659647; IBA
- YPT1 (Rab family GTPase YPT1): involved in, IMP PMID:15689495; IMP PMID:2504726; IMP PMID:7593181

Genes annotated directly: involved in, IBA (8):
- SEC16 (COPII coat assembly protein SEC16)
- SED4 (GTPase-activating protein SED4)
- DSL1 (Dsl1p)
- SEC12 (Sar family guanine nucleotide exchange factor SEC12)
- UIP5 (Uip5p)
- ECM9 (Ecm9p)
- GYP8 (GTPase-activating protein GYP8)
- SAR1 (Arf family GTPase SAR1)

Genes annotated directly: involved in, IEA (8):
NEL1, SEC23, SEC24, SEC31, SFB2, SFB3, TCA17, YIP4

Complexes and other annotated entities (4):
- EMP24 complex: involved in, NAS PMID:18283113
- Golgi SNARE complex SED5-BOS1-BET1-SEC22: involved in, NAS PMID:11001058
- Golgi SNARE complex SED5-GOS1-SFT1-YKT6: involved in, IDA PMID:11959998
- TRAPPI protein complex: involved in, IDA PMID:11239471

Further genes annotated to more specific terms (3):
- PEF1 (Pef1p)
- SEC13 (GTPase-activating protein SEC13)
- SHR3 (Shr3p)
